Disease: Decreased serum complement C4b
Species: Homo sapiens
Database: DisGeNET, all sources
UMLS: C3280641
Class: Disease or Syndrome

Score 0.3 or more (1):
- C4B (complement C4B (Chido/Rodgers blood group))

Score below 0.1, mostly text-mined (7):
- C4A (complement C4A (Chido/Rodgers blood group))
- C4BPA (complement component 4 binding protein alpha)
- C4BPB (complement component 4 binding protein beta)
- CYP21A1P (cytochrome P450 family 21 subfamily A member 1, pseudogene)
- CFH (complement factor H)
- HLA-B (major histocompatibility complex, class I, B)
- C4B_2 (complement component 4B (Chido/Rodgers blood group), copy 2)
